Organism: Homo sapiens
Source: Enrichr library Rummagene kinases
Set type: gene sets mined from supplementary tables of open-access papers
Resource: https://rummagene.com/

Genes (10):
ASIC2, ATM, BICD1, GPR176, NALF1, RABEP1, REPS2, SH3KBP1, SKAP1, WNT3

Gene set: PMC3428949-supp Jem.20120910 JEM 20120910 sm.pdf-7-BMPR1A 1 BMPR1A
Study: PMC3428949
